Organism: Homo sapiens
Source: miEAA, GO Annotations indirect mature

microRNAs (17):
hsa-miR-503-3p hsa-miR-24-3p hsa-miR-125b-5p hsa-miR-34a-5p hsa-miR-203a-3p hsa-miR-424-3p hsa-miR-19a-3p hsa-miR-17-5p hsa-miR-340-5p hsa-miR-130a-3p hsa-miR-143-3p hsa-miR-452-5p hsa-miR-187-3p hsa-miR-335-5p hsa-miR-128-3p hsa-miR-429 hsa-miR-744-5p

microRNA set: positive regulation of mononuclear cell migration (GO:0071677)
